Organism: Mus musculus (genes given as human orthologs)
Source: Harmonizome dataset WikiPathways Pathways 2014
Set type: pathway

Genes (38):
- ABCG5 (ATP binding cassette subfamily G member 5)
- ABCG8 (ATP binding cassette subfamily G member 8)
- ADH1C (alcohol dehydrogenase 1C (class I), gamma polypeptide)
- ADH4 (alcohol dehydrogenase 4 (class II), pi polypeptide)
- ALDH1A1 (aldehyde dehydrogenase 1 family member A1)
- ALDH1A2 (aldehyde dehydrogenase 1 family member A2)
- ALDH1A3 (aldehyde dehydrogenase 1 family member A3)
- BCO1 (beta-carotene oxygenase 1)
- BCO2 (beta-carotene oxygenase 2)
- CD36 (CD36 molecule (CD36 blood group))
- CRABP1 (cellular retinoic acid binding protein 1)
- CRABP2 (cellular retinoic acid binding protein 2)
- CYP26A1 (cytochrome P450 family 26 subfamily A member 1)
- CYP26B1 (cytochrome P450 family 26 subfamily B member 1)
- CYP2E1 (cytochrome P450 family 2 subfamily E member 1)
- DHRS3 (dehydrogenase/reductase 3)
- LPL (lipoprotein lipase)
- LRAT (lecithin retinol acyltransferase)
- NPC1L1 (NPC1 like intracellular cholesterol transporter 1)
- RARA (retinoic acid receptor alpha)
- RARB (retinoic acid receptor beta)
- RARG (retinoic acid receptor gamma)
- RBP1 (retinol binding protein 1)
- RBP2 (retinol binding protein 2)
- RBP4 (retinol binding protein 4)
- RBP7 (retinol binding protein 7)
- RDH10 (retinol dehydrogenase 10)
- RDH12 (retinol dehydrogenase 12)
- RDH5 (retinol dehydrogenase 5)
- RDH8 (retinol dehydrogenase 8)
- RETSAT (retinol saturase)
- RLBP1 (retinaldehyde binding protein 1)
- RPE65 (retinoid isomerohydrolase RPE65)
- RXRA (retinoid X receptor alpha)
- RXRB (retinoid X receptor beta)
- RXRG (retinoid X receptor gamma)
- SCARB1 (scavenger receptor class B member 1)
- SULT2B1 (sulfotransferase family 2B member 1)

Gene set: Retinol metabolism(Mus musculus)
Link: http://www.wikipathways.org/instance/WP1259_r74433
